Disease: developmental and epileptic encephalopathy 42A
Species: Xenopus laevis
Database: Alliance of Genome Resources disease annotations
Description: A developmental and epileptic encephalopathy characterized by onset of seizures in the first hours or days of life and global developmental delay with severely impaired intellectual development that has material basis in heterozygous mutation in the CACNA1A gene on chromosome 19p13.
Identifier: DOID:0080454
Synonyms: CACNA1A-related complex neurodevelopmental disorder; DEE42; DEE42A; developmental and epileptic encephalopathy 42; early infantile epileptic encephalopathy 42; early infantile epileptic encephalopathy 42A
Parent terms: is a early infantile epileptic encephalopathy; is a autosomal dominant disease; is a developmental and epileptic encephalopathy
Evidence codes: IEA electronic annotation

Associated genes (2):
- cacna1a.S (calcium channel, voltage-dependent, P/Q type, alpha 1A subunit S homeolog): implicated via orthology, IEA based on CACNA1A (Hsa)
- cacna1a.L (calcium channel, voltage-dependent, P/Q type, alpha 1A subunit L homeolog): implicated via orthology, IEA based on CACNA1A (Hsa)
